Organism: Homo sapiens
Source: Enrichr library lncHUB lncRNA Co-Expression
Set type: genes whose expression correlates most with the named gene across public RNA-seq samples
Resource: https://amp.pharm.mssm.edu/lnchub/

Genes (100):
RSKR, CLEC12A, BIN2, MPHOSPH9, RC3H1, SPDYE16, CD160, GCNT7, LRRC37A2, NPIPB9, SPDYE6, ARID1B, TAS2R46, TSPAN16, SPDYE9, GAB3, ANKRD36, POU5F2, CLC, SPDYE1, MYO1F, SLC26A8, GPR141, AGO4, TYW5,
ZNF852, CCDC200, ARL17A, RGS18, USP15, TMEM71, ZNF26, ATAD2B, NCKAP1L, PIK3CG, ARL17B, SPATA31G1, GAPT, TSSK4, SPDYE5, ATXN3, ANKAR, BAZ2B, C6orf163, HACD4, TMPPE, MIS18BP1, RASGRP4, LRRC37A, RBM26,
NPIPB6, SPDYE2B, S100Z, TET2, ANKRD44, N4BP2L2, HMBOX1, NAIP, SIRPB2, CNTRL, PEAK3, HELB, SPDYE21, NPIPB8, SUMO4, RPA4, AGTPBP1, SRGN, ATAD5, SPDYE8, ARRDC5, INO80D, MNDA, DOCK2, EVI2B,
EBLN2, AGO3, WDFY2, NBPF19, ZNF808, C11orf65, ANKRD61, DCLRE1C, BTBD18, NUTM2G, RGL4, ZMYM6, S100PBP, PHIP, ATG16L2, TNRC6B, CD84, ANKRD36B, NPIPB5, SPDYE2, OCLM, IRAK3, HELZ, ZNF207, NKTR

Gene set: ASAP1-IT2
